Phenotype: decreased skeletal muscle cell glucose uptake
Species: Mus musculus
Database: Mouse Genome Informatics, Mammalian Phenotype annotations of single-gene genotypes
Description: reduced ability of any skeletal muscle cells to take in glucose
Identifier: MP:0031618
Synonyms: impaired skeletal muscle cell glucose uptake; reduced skeletal muscle cell glucose uptake
Parent terms: is a decreased muscle cell glucose uptake; is a abnormal skeletal muscle cell glucose uptake

Genes whose perturbation gives this phenotype (22):
- Akt2 (Akt serine/threonine kinase 2): Akt2<tm1.1Mbb>/Akt2<tm1.1Mbb> PMID:11387480
- Ank2 (ankyrin 2, brain): Ank2<tm3.1Bnt>/Ank2<tm3.1Bnt> PMID:26168218
- Arfgef3 (ARFGEF family member 3): Arfgef3<tm1Hong>/Arfgef3<tm1Hong> PMID:24711543
- C2cd5 (C2 calcium-dependent domain containing 5): C2cd5<Gt(IST12020E4)Tigm>/C2cd5<Gt(IST12020E4)Tigm> PMID:29378832
- Cd36 (CD36 molecule): Cd36<tm1Mfe>/Cd36<tm1Mfe> PMID:25596128
- Ceacam2 (CEA cell adhesion molecule 2): Ceacam2<tm1Snaj>/Ceacam2<tm1Snaj> PMID:20381490
- Cebpa (CCAAT/enhancer binding protein alpha): Cebpa<tm6Nerl>/Cebpa<tm6Nerl> PMID:17290224
- Col5a3 (collagen, type V, alpha 3): Col5a3<tm1Dgr>/Col5a3<tm1Dgr> PMID:21293061
- Cpt1c (carnitine palmitoyltransferase 1c): Cpt1c<tm1Dhwu>/Cpt1c<tm1Dhwu> PMID:19224198
- Enho (energy homeostasis associated): Enho<tm1.1Butl>/Enho<tm1.1Butl> PMID:22318315
- Foxk2 (forkhead box K2): Foxk2<tm1.2Sven>/Foxk2<tm1.2Sven> PMID:30700909
- Ins2 (insulin II): Ins2<Akita>/? PMID:17911348
- Lipe (lipase E, hormone sensitive type): Lipe<tm1Land>/Lipe<tm1Land> PMID:12835327
- Pparg (peroxisome proliferator activated receptor gamma): Pparg<tm1Lja>/Pparg<+> PMID:15716267
- Ppp1r3a (protein phosphatase 1, regulatory subunit 3A): Ppp1r3a<tm1Ptwc>/Ppp1r3a<tm1Ptwc> PMID:12606498
- Ppp1r3c (protein phosphatase 1, regulatory subunit 3C): Ppp1r3c<tm1Ars>/Ppp1r3c<+> PMID:12727934
- Prkaa1 (protein kinase, AMP-activated, alpha 1 catalytic subunit): Prkaa1<tm1Sbj>/Prkaa1<tm1Sbj> PMID:14573616
- Prkaa2 (protein kinase, AMP-activated, alpha 2 catalytic subunit): Prkaa2<tm1.1Vio>/Prkaa2<tm1.1Vio> PMID:14573616
- Prkab2 (protein kinase, AMP-activated, beta 2 non-catalytic subunit): Prkab2<tm1.1Grst>/Prkab2<tm1.1Grst> PMID:20855892
- Rtn2 (reticulon 2 (Z-band associated protein)): Rtn2<tm1Lex>/Rtn2<+> PMID:19720795; Rtn2<tm1Lex>/Rtn2<tm1Lex> PMID:19720795
- Slc2a4 (solute carrier family 2 (facilitated glucose transporter), member 4): Slc2a4<tm1Mch>/Slc2a4<+> PMID:9334720; Slc2a4<tm1Jdz>/Slc2a4<tm1Jdz> PMID:14664706
- Tbc1d4 (TBC1 domain family, member 4): Tbc1d4<tm1Lex>/Tbc1d4<tm1Lex> PMID:23011063; Tbc1d4<tm1.2Arte>/Tbc1d4<tm1.2Arte> PMID:23078342
